Organism: Danio rerio
Source: FishEnrichr library Phenotype GeneRIF
Set type: genes linked to the term through PubMed papers that mention both

Genes (10):
- ulk2 (unc-51 like autophagy activating kinase 2)
- dbx1b (developing brain homeobox 1b)
- bsx (brain specific homeobox)
- gpr151 (G protein-coupled receptor 151)
- kctd12.2 (potassium channel tetramerization domain containing 12, tandem duplicate 2)
- pitx2 (paired-like homeodomain 2)
- wls (Wnt ligand secretion mediator)
- shha (sonic hedgehog signaling molecule a)
- pax6a (paired box 6a)
- kctd12.1 (potassium channel tetramerization domain containing 12, tandem duplicate 1)

Gene set: habenula development
